Organism: Rattus norvegicus
Source: Gene Ontology annotations
Aspect: molecular function
Evidence codes: EXP inferred from experiment; IBA biological aspect of ancestor; IDA direct assay; IEA electronic annotation; ISO sequence orthology; ISS sequence or structural similarity

Genes annotated directly (11):
- Ak1 (adenylate kinase 1): enables, IEA; ISS; ISO
- Ak4 (adenylate kinase 4): enables, IEA; ISS; IBA; ISO
- Ak7 (adenylate kinase 7): enables, ISO
- Ak8 (adenylate kinase 8): enables, IEA; ISS; ISO
- Cmpk1 (cytidine/uridine monophosphate kinase 1): enables, IEA; ISS; ISO
- ENSRNOG00000062879: enables, IEA; IBA
- Nme1: enables, IDA PMID:11139339; IDA (has input UDP(3-); has input GDP(3-)) PMID:7665595; IEA; ISS (has input UDP(3-); has output UTP(4-)); 3 more
- Nme2: enables, IDA PMID:8142475; IEA; ISS (has input dTDP(3-); has output dTTP(4-)); IBA; 1 more
- Nme4: enables, IEA; ISO
- Pck1 (phosphoenolpyruvate carboxykinase 1): enables, EXP PMID:1383219
- Rab11fip3 (RAB11 family interacting protein 3): enables, ISO

Genes annotated directly: enables, IEA; IBA; ISO (5):
- Nme6
- Ak9 (adenylate kinase 9)
- Cmpk2 (cytidine/uridine monophosphate kinase 2)
- Nme3
- Ak5 (adenylate kinase 5)

Shown not to apply (2):
- Nme5 (NME/NM23 family member 5): enables, ISO
- Nme7 (NME/NM23 family member 7): enables, ISO

GO term: nucleoside diphosphate kinase activity
Catalysis of the reaction: ATP + nucleoside diphosphate = ADP + nucleoside triphosphate.
Identifier: GO:0004550
Synonyms: nucleoside-diphosphate kinase activity
Parent terms: is a phosphotransferase activity, phosphate group as acceptor; is a nucleobase-containing compound kinase activity
